Organism: Caenorhabditis elegans
Source: WormEnrichr library GO Biological Process AutoRIF Predicted zscore
Set type: genes predicted for the term from their co-expression with genes already linked to it

Genes (200):
tag-180, trk-1, Y73F8A.5, cpna-5, T28D6.5, unc-14, mpz-1, kin-29, nep-11, Y106G6G.2, npr-3, clip-1, tpa-1, H01G02.3, lgc-39, cah-6, glb-24, jip-1, lev-10, C26D10.6, unc-77, tax-6, DH11.5, prhg-1, pll-1,
sem-4, unc-73, lad-2, unc-1, nrx-1, arrd-17, egl-2, sad-1, pdfr-1, VM106R.1, gpcp-1, sbt-1, olrn-1, frpr-9, F28E10.1, kvs-3, dyc-1, unc-104, snt-4, ptl-1, cha-1, shk-1, F21D12.3, che-12, C03H5.6,
qui-1, cah-2, glc-3, gpa-7, T12A7.2, Y54G2A.26, pghm-1, ncx-4, gbb-2, madd-4, unc-36, F57C7.4, cal-4, dop-3, unc-25, nrsn-1, sol-1, unc-2, T28D6.4, F54E4.3, C29H12.6, ZK265.7, R13H7.2, mgl-3, marc-5,
nep-26, cmk-1, exp-2, glb-25, rab-3, gar-1, npr-18, cdka-1, arrd-6, lge-1, cab-1, sue-1, H11E01.3, jph-1, unc-103, lgc-56, avr-14, ida-1, dgk-1, gar-2, unc-41, kcnl-1, rga-6, ilcr-1, gpr-158,
twk-43, nep-21, hif-1, sto-2, apt-9, amt-3, tom-1, rbf-1, ptp-3, shw-1, tyra-3, dgk-3, kin-1, unc-80, abts-3, exc-7, npr-2, glr-1, fmil-1, slo-2, unc-10, egl-19, pitp-1, ZC581.9, unc-49,
unc-58, K02F2.5, shl-1, pde-1, inx-1, nssp-70, gbb-1, bug-1, clh-2, ckr-2, unc-13, Y9C2UA.1, plc-1, lec-3, dmsr-8, F10E7.9, camt-1, npr-16, rhgf-1, scd-2, sipa-1, unc-9, H10E21.5, nhr-1, F20D6.8,
F32B5.7, pdf-1, unc-18, W05H12.1, nca-2, acy-2, tbc-16, nlp-14, syd-1, aex-3, nlp-8, sng-1, acy-1, arcp-1, pde-4, cka-2, ubc-17, daf-37, T13H5.1, cest-19, tmc-1, unc-7, dmsr-1, F54G2.1, T06G6.3,
flp-9, lim-9, ccb-1, C34B4.3, unc-43, glr-5, rgs-6, seb-3, egl-8, twk-17, dop-5, srsy-2, rpy-1, mec-1, frm-3, dop-2, slo-1, jnk-1, tmem-132, mfsd-6, K05F1.6, frm-8, unc-79, dgk-5, kcnl-3

Gene set: cGMP biosynthetic process (GO:0006182)
